Organism: Homo sapiens
Source: Harmonizome dataset HMDB Metabolites of Enzymes
Set type: metabolite
Association: protein-metabolite associations by manual literature curation
Measurement: association by literature curation

Genes (120):
AGK, AKAP13, ARAF, ARHGAP29, ARHGAP45, ARHGEF2, ARHGEF28, AWAT1, AWAT2, BRAF, CDC42BPA, CDC42BPB, CDC42BPG, CDIPT, CDS1, CDS2, CEL, CHN1, CHN2, CHPT1, CIT, DAGLA, DAGLB, DEF8, DGAT1,
DGAT2, DGAT2L6, DGKA, DGKB, DGKD, DGKE, DGKG, DGKH, DGKI, DGKK, DGKQ, DGKZ, GAL3ST1, GMIP, KSR1, KSR2, LIPC, LIPE, LIPF, LIPG, LPL, MOGAT1, MOGAT2, MOGAT3, MYO9A,
MYO9B, PCYT1A, PDZD8, PGS1, PITPNM1, PLCB1, PLCB2, PLCB3, PLCB4, PLCD1, PLCD3, PLCD4, PLCE1, PLCG1, PLCG2, PLCH1, PLCH2, PLCZ1, PLEKHM1, PLEKHM1P1, PLEKHM3, PLPP1, PLPP2, PLPP3, PNLIP,
PNLIPRP1, PNLIPRP2, PNLIPRP3, PNPLA2, PNPLA3, PNPLA4, PRKCA, PRKCB, PRKCD, PRKCE, PRKCG, PRKCH, PRKCI, PRKCQ, PRKCZ, PRKD1, PRKD2, PRKD3, RACGAP1, RAF1, RAPGEF2, RASGRP1, RASGRP2, RASGRP3, RASGRP4,
RASSF1, RASSF5, ROCK1, ROCK2, SGMS1, SGMS2, SNTG1, STAC, STAC2, STAC3, TNS2, TRPC3, TRPC6, TRPC7, UNC13A, UNC13B, UNC13C, VAV1, VAV2, VAV3

Gene set: DG(18:3(9Z,12Z,15Z)/18:4(6Z,9Z,12Z,15Z)/0:0)
Link: http://www.hmdb.ca/metabolites/HMDB07309
